GO term: multivesicular body fusion to apical plasma membrane
Species: Drosophila melanogaster
Database: Gene Ontology annotations
Description: The fusion of the membrane of a multivesicular body with the apical plasma membrane, resulting in release of exosomes from the cell.
Identifier: GO:0098866
Parent terms: is a vesicle fusion to plasma membrane; part of exosomal secretion
Aspect: biological process
Evidence codes: IMP mutant phenotype

Genes annotated directly (2):
- Hsp83 (Heat shock protein 83): involved in, IMP PMID:30193096
- Stip1 (Stress induced phosphoprotein 1): involved in, IMP PMID:30193096
